GO term: centrosome
Species: Xenopus laevis
Database: Gene Ontology annotations
Description: A structure comprised of a core structure (in most organisms, a pair of centrioles) and peripheral material from which a microtubule-based structure, such as a spindle apparatus, is organized. Centrosomes occur close to the nucleus during interphase in many eukaryotic cells, though in animal cells it changes continually during the cell-division cycle.
Identifier: GO:0005813
Parent terms: is a microtubule organizing center
Child terms with annotated genes: pericentriolar material (1); spindle pole centrosome (2); centriolar satellite (20)
Aspect: cellular component
Evidence codes: IDA direct assay; IEA electronic annotation; ISS sequence or structural similarity; TAS traceable author statement

Genes annotated directly (7):
- aurka.L (aurora kinase A L homeolog): located in, IDA PMID:10329703; IDA PMID:9454730; IEA
- cep57l1.L (centrosomal protein 57kDa-like 1 L homeolog): located in, IDA PMID:17803911; IEA
- cep63.L (centrosomal protein 63kDa L homeolog): located in, IDA PMID:19182792; ISS; IEA
- kif11.S (kinesin family member 11 S homeolog): located in, IDA PMID:10329703
- kiz.S (kizuna centrosomal protein S homeolog): located in, IEA; ISS
- nde1.S (nudE neurodevelopment protein 1 S homeolog): located in, TAS PMID:12921742; IEA
- pcm1.L (pericentriolar material 1 L homeolog): located in, IEA; ISS

Genes annotated directly: located in, IEA (195):
akap9.S, alms1.L, arl2.L, arl2bp.L, arl3.L, atm.L, bbs1.L, bcl2l1.S, birc6.L, birc6.S, bod1.L, ccdc124.L, ccdc124.S, ccnb1.2.S, cct5.S, cct8.L, cdc14a.L, cdc14a.S, cdc14b.L, cdc14b.S, cdkl5.L, cdkl5.S, cep120.L, cep126.L, cep152.L,
cep20.L, cep290.L, cep295.S, cep350.L, cep350.S, cep41.L, cep41.S, cep43.L, cep57.L, cep57.S, cep70.L, cep83.L, cep83.S, cep95.L, cep97.L, cfap96.S, chek1.L, ckap5.L, ckap5.S, clasp1.L, clasp1.S, cpeb1.L, cpeb1.S, crmp1.L, crmp1.S,
csnk1a1.L, cspp1.L, cyld.L, dcaf1.L, dcaf1.S, dcaf12.L, dcaf12.S, dclre1b.L, dctn2.L, dctn2.S, dctn4.L, dctn4.S, ddx11.L, dhx9.L, dhx9.S, dync2li1.S, eef1akmt3.L, fam110b.L, fam110b.S, fbxl13.L, fbxl7.S, fbxo5.L, fbxo5.S, fign.L, fign.S,
fignl2.S, flcn.S, flii.L, flii.S, fsd1.L, gnai1.L, gnai2.L, gnai2.S, haus3l.L, haus8.L, hdac6.L, hnrnpu.L, hnrnpu.S, hook2.L, ift88.S, ist1.L, ist1.S, jtb.S, kat2a.S, kat2b.S, katna1.S, katnal1.L, katnal1.S, katnb1.L, katnb1.S,
kif2a.L, kif2a.S, klhl22.L, klhl22.S, lats1.S, lats2.L, lats2.S, limk2.L, lrrc45.L, lrwd1.L, lzts2.L, lzts2.S, mad1l1.L, map2k1.L, map2k1.S, mapk1.L, mapk1.S, mapre1.L, mapre1.S, mastl.S, mkks.L, mllt11.L, mllt11.S, mzt2b.S, ndc80.L,
ndc80.S, nde1.L, ndel1.L, ndel1.S, nedd1.L, nedd1.S, nek6.L, nek6.S, nek7.S, nin.L, ninl.L, nme7.L, nr3c1.L, nr3c1.S, nsfl1c.L, nsfl1c.S, nudcd2.L, nup62.L, odf2.L, pafah1b1.L, pafah1b1.S, pcnt.L, pdcd6ip.L, plk1.L, plk2.L,
plk2.S, plk3.L, plk3.S, ppp4c.S, rabep2.L, rabgap1.S, rabl3.S, rassf10.L, rbbp6.L, rilp.S, rilpl1.S, rpgr.S, rps7.L, rrp7a.S, rttn.S, sass6.2.L, sass6.L, sclt1.S, slf1.L, slmap.L, slmap.S, sncg.L, sncg.S, spast.L, spast.S,
tbccd1.L, tbcd.L, tent5c.L, topbp1.L, trip4.L, tube1.L, tubgcp2.L, tubgcp3.L, tubgcp3.S, tubgcp4.L, tubgcp4.S, tubgcp6.L, txndc9.L, ubxn2b.L, unc119.L, usp33.L, usp33.S, wdr35.S, XB5993342.S, yes1.L

Genes annotated directly: located in, ISS; IEA (25):
tubg1.L, rilpl2.L, gnai3.S, rilpl1.L, poc5.L, tchp.L, ppp1r42.L, rtraf.L, plk4.L, tbc1d31.L, mzt1.S, cep44.L, aurka.S, dctn1.L, plk1.S, arl3.S, usp20.L, chek1.S, mastl.L, odf2l.L, dtl.S, dtl.L, ccdc22.S, cfap96.L, gnai1.S

Genes annotated directly: located in, ISS (7):
- apc.L (adenomatous polyposis coli L homeolog)
- b9d1.L (B9 protein domain 1 L homeolog)
- b9d2.L (B9 protein domain containing 2 L homeolog)
- bccip.L (BRCA2 and CDKN1A interacting protein L homeolog)
- cul3.L (cullin 3 L homeolog)
- cul3.S (cullin 3 S homeolog)
- h2ax.S (H2A.X variant histone S homeolog)

Further genes annotated to more specific terms (15):
ssx2ip.L, zmynd10.L, wdr90.L, mib1.L, bbs4.S, bbs2.S, cfap53.L, mib1.S, ccdc61.L, mcrs1.L, cstpp1.L, bbs9.L, ssx2ip.S, mcrs1.S, bbs5.L
